Organism: Mus musculus
Source: miEAA, miRBase Seed family mature

microRNAs (1):
mmu-miR-369-5p

microRNA set: GAUCGAC
